Relations of Homo sapiens G3BP1 in MSigDB transcription factor motif sets, through Pathway Commons

G3BP1 has its expression controlled by JUN; LEF1; REL; RELA; SP1; TFAP2A.